Organism: Homo sapiens
Source: ChEA3 tissue library, muscle
Content: genes co-expressed with the factor in samples of this tissue

Co-expressed genes (300):
TIMM23B, ZNF839, ZRANB1, TRIM72, NUDT3, ZNF778, RCC1L, ARK2N, FTCDNL1, ARIH2, HOMER2, DET1, UBOX5, RCL1, PINK1, SYNM, PPP3CC, ZBED1, PRR34, MAFA, B3GALT1, ATP13A5, MLYCD, AGAP5, AMFR,
ANKRD40, FBXO31, CAPN3, DMAC2L, PDE4DIP, TMEM184A, SETMAR, SLC47A1, GRIP2, PPP2R2D, SLCO5A1, ABCB4, TANGO6, SPAAR, RP11-100G15.12, GANC, ZC3H6, ADAM20P1, VXN, NFATC3, HEATR4, TBC1D14, LRRC77P, C10orf143, ADSL,
BP-2189O9.2, RP11-141C7.2, USP31, CARD14, NDRG2, LARGE1, SLC24A4, GTF2IRD2B, RP11-574E24.3, SDHAP1, PTPN3, TPTEP1, SEC16B, FGGY, FOXN3, POLR1HASP, PARGP1, EIF4ENIF1, OTUD7B, AC097374.2, RP11-252A24.2, MTMR3, SVIL, CACNA2D3, DCUN1D2,
NQO2, NYAP2, SLC71A3P, PLA2G4C, AK1, STX17, AC130709.1, RP11-291L22.9, SIGLEC11, SFMBT1, PARG, MRLN, KALRN, RPS6KL1, TIRAP, TMEM266, AMOTL1, C1QTNF9, ADCY2, MCPH1, NEU3, AC005176.2, AP5S1, RP11-568K15.1, ACOT6,
DIS3L, DAPK2, HNRNPA1P76, CCDC180, GTF2IP12, SLC2A5, HAPSTR1, GPS2, FEM1A, TUBA4A, CACNA1S, SLC25A45, POLDIP2, FHL1, KCNJ13, LIMD1, TTC23, EYA4, MRPL46, JRK, B3GALNT2, WDR7, AC002429.5, ZNF385C, RASGRP3,
NMNAT1, TRMT44, KLHL33, RP11-613H2.1, CCDC200, PER2, NANOS1, SLC16A10, CC2D2B, ZNF564, VPS51, KDM8, NT5C1A, ACSM5, VSIG10, DDN, POLR3E, FHIP1A, SYNJ2BP, DDX19A, ZNF438, KIF1C, ZC3H10, INSL6, PATJ,
SCIMP, CTB-167G5.6, ESR1, MYPN, ZNF41, KIAA0040, AOPEP, HMGN2P35, NRAP, ZNF383, ALDH1L1, GHRL, PCBD2, EPHB1, GRTP1, BEND7, PTCD1, CCDC192, R3HDM2, KBTBD12, ANO5, ANKRD20A5P, ANKRD20A19P, ANKRD20A17P, THRB,
RHEX, KCNJ11, HMCN2, SIRT5, PPIP5K1, RNF144B, RSU1P3, PPARA, MYORG, CASTOR2, BCLAF3, CAND2, CIPC, KPNA6, CD38, DIS3L2, FBXO40, KANSL3, RPTOR, DNAJB13, MMRN2, PTCHD3P1, BX004987.1, GPR146, NEURL4,
FAM53C, RP11-486O13.5, RELT, DRC11L, AC013461.1, RILPL1, NXPE3, MAPT, PRKG1, TTC7B, ZP3RP, SSPN, NINJ2, PRKN, AKTIP, CLCN4, TADA2B, CNDP1, SUGT1, PPP1R2, ATP1A2, EEPD1, RP4-803A2.2, LINC00674, FAF1,
LRRC30, MMAA, VWA7, P2RY2, SHE, AP002884.2, COQ8A, ACSF3, HCG27, BP-2171C21.2, SNX20, DHODH, CLIP1, USP13, KLHL8, OR8T1P, CROCCP2, FMO2, CASTOR3P, NOS1, RP11-6L6.2, RP11-815J4.6, ZFYVE9, ITGAL, SRARP,
ADCY10P1, FBXO34, PARVB, TSSK1A, FOXK2, NDUFS1, MYLK4, SMYD4, ACYP2, ARIH1, PRKCQ, TRMT2B, GUCY2C, RITA1, HSPA2, HOXA6, ZFYVE26, LONRF2, SERGEF, DES, MYBPC1, PKD2L2, ZNF710, CAMK2G, MRPS6P2,
MRRF, IKBKB, TBX15, ACKR5, VWA8, CAPS2, GPR157, BMS1, SCN4A, SLC8A3, LPIN1, CAMK2A, GPHN, PLCL2, ZBTB44, USP38, CPO, GUSBP1, STEAP4, AC093642.5, KIF1B, GIGYF2, MYOM3, MID2, AC007283.4

Transcription factor: ZFAT (zinc finger and AT-hook domain containing)
